negative regulation of mature B cell apoptotic process
Bos taurus, Gene Ontology annotations

Any process that stops, prevents, or reduces the frequency, rate, or extent of mature B cell apoptotic process.

Identifier: GO:0002906
Synonyms: down regulation of mature B cell apoptosis; down-regulation of mature B cell apoptosis; downregulation of mature B cell apoptosis
Parent terms: is a negative regulation of B cell apoptotic process; is a regulation of mature B cell apoptotic process
Regulates: negatively regulates mature B cell apoptotic process
Aspect: biological process
Evidence codes: IEA electronic annotation

Genes annotated directly (1):
- CD74 (CD74 molecule): involved in, IEA
